Gene list: Tularemia
Species: Homo sapiens
Database: Harmonizome dataset DisGeNET Gene-Disease Associations
Description: A primary bacterial infectious disease that has_material_basis_in Francisella tularensis, which is transmitted_by dog tick bite (Dermacentor variabilis), transmitted_by deer flies (Chrysops sp) or transmitted_by contact with infected animal tissues. (Human Disease Ontology, DOID_2123)
Link: https://www.disgenet.org/browser/0/1/0/C0041351
Set type: disease
Association: gene-disease associations curated from genetic association studies
Measurement: genetic association by data aggregation from genome-wide association and other genetic association studies

Genes (8):
- ALOX5 (arachidonate 5-lipoxygenase)
- DECR1 (2,4-dienoyl-CoA reductase 1)
- GPR162 (G protein-coupled receptor 162)
- IL11 (interleukin 11)
- IL18 (interleukin 18)
- IL2 (interleukin 2)
- MSRB2 (methionine sulfoxide reductase B2)
- TLR2 (toll like receptor 2)
